Organism: Homo sapiens
Source: miEAA, GO Annotations indirect mature

microRNAs (148):
- hsa-let-7a-2-3p
- hsa-let-7a-5p
- hsa-let-7b-5p
- hsa-let-7c-3p
- hsa-let-7g-3p
- hsa-miR-100-5p
- hsa-miR-101-3p
- hsa-miR-103a-3p
- hsa-miR-107
- hsa-miR-1180-3p
- hsa-miR-1202
- hsa-miR-1262
- hsa-miR-144-3p
- hsa-miR-146a-3p
- hsa-miR-151a-5p
- hsa-miR-1538
- hsa-miR-15a-5p
- hsa-miR-15b-5p
- hsa-miR-16-5p
- hsa-miR-17-5p
- hsa-miR-181a-5p
- hsa-miR-181b-5p
- hsa-miR-181c-5p
- hsa-miR-181d-5p
- hsa-miR-186-5p
- hsa-miR-1910-3p
- hsa-miR-1911-3p
- hsa-miR-193a-3p
- hsa-miR-193b-3p
- hsa-miR-195-5p
- hsa-miR-198
- hsa-miR-23a-3p
- hsa-miR-2467-5p
- hsa-miR-25-3p
- hsa-miR-2682-5p
- hsa-miR-27b-3p
- hsa-miR-301a-5p
- hsa-miR-301b-5p
- hsa-miR-3133
- hsa-miR-3144-3p
- hsa-miR-3148
- hsa-miR-3157-5p
- hsa-miR-3160-3p
- hsa-miR-3188
- hsa-miR-32-5p
- hsa-miR-328-3p
- hsa-miR-34a-5p
- hsa-miR-34b-5p
- hsa-miR-34c-5p
- hsa-miR-363-3p
- hsa-miR-3667-5p
- hsa-miR-367-3p
- hsa-miR-3915
- hsa-miR-3918
- hsa-miR-3921
- hsa-miR-3928-3p
- hsa-miR-3929
- hsa-miR-3972
- hsa-miR-3975
- hsa-miR-424-5p
- hsa-miR-425-5p
- hsa-miR-4253
- hsa-miR-4304
- hsa-miR-4423-3p
- hsa-miR-4478
- hsa-miR-4487
- hsa-miR-449a
- hsa-miR-449b-5p
- hsa-miR-449c-5p
- hsa-miR-4511
- hsa-miR-451b
- hsa-miR-4634
- hsa-miR-4649-3p
- hsa-miR-4653-5p
- hsa-miR-4668-5p
- hsa-miR-4669
- hsa-miR-4679
- hsa-miR-4685-5p
- hsa-miR-4691-3p
- hsa-miR-4699-5p
- hsa-miR-4701-3p
- hsa-miR-4716-3p
- hsa-miR-4722-5p
- hsa-miR-4745-3p
- hsa-miR-4755-3p
- hsa-miR-4783-3p
- hsa-miR-4793-3p
- hsa-miR-4802-3p
- hsa-miR-484
- hsa-miR-485-5p
- hsa-miR-486-3p
- hsa-miR-493-5p
- hsa-miR-497-5p
- hsa-miR-5006-5p
- hsa-miR-5008-5p
- hsa-miR-500a-3p
- hsa-miR-508-5p
- hsa-miR-512-5p
- hsa-miR-542-3p
- hsa-miR-548e-5p
- hsa-miR-558
- hsa-miR-5680
- hsa-miR-606
- hsa-miR-6079
- hsa-miR-6089
- hsa-miR-625-5p
- hsa-miR-642a-3p
- hsa-miR-642b-3p
- hsa-miR-6511a-5p
- hsa-miR-6512-3p
- hsa-miR-661
- hsa-miR-671-5p
- hsa-miR-6720-5p
- hsa-miR-6730-3p
- hsa-miR-6736-5p
- hsa-miR-6742-3p
- hsa-miR-6753-5p
- hsa-miR-6776-5p
- hsa-miR-6783-5p
- hsa-miR-6794-5p
- hsa-miR-6798-5p
- hsa-miR-6805-5p
- hsa-miR-6808-5p
- hsa-miR-6817-3p
- hsa-miR-6828-5p
- hsa-miR-6837-5p
- hsa-miR-6838-5p
- hsa-miR-6849-3p
- hsa-miR-6873-3p
- hsa-miR-6884-5p
- hsa-miR-6893-5p
- hsa-miR-7110-3p
- hsa-miR-7113-5p
- hsa-miR-7160-3p
- hsa-miR-7162-3p
- hsa-miR-766-3p
- hsa-miR-767-5p
- hsa-miR-7703
- hsa-miR-8070
- hsa-miR-8485
- hsa-miR-874-5p
- hsa-miR-877-3p
- hsa-miR-92a-3p
- hsa-miR-92b-3p
- hsa-miR-93-5p
- hsa-miR-940
- hsa-miR-99a-5p
- hsa-miR-99b-5p

microRNA set: NoRC complex (GO:0090536)
